Organism: Homo sapiens
Source: Enrichr library Rummagene signatures
Set type: gene sets mined from supplementary tables of open-access papers
Resource: https://rummagene.com/

Labelled up (310):
H2AC8 CALY H4C13 DKK1 GPX8 CD2BP2 USP11 TST TNFRSF10D FASTKD5 SPRY2 FBXO4 UBE2C EIF3B CGNL1 UCP2 NIT2 FGGY PLAGL2 RLN1 MESP1 MBLAC2 RBM4 FLNB CKMT1A
NTMT1 EFEMP2 DUSP5 FKBP1C NCLN H4C11 RAPGEF1 CRK CCDC92 H4C12 ABITRAM POP4 TMEM150A BCCIP TCEAL5 CCDC25 FTL POLR3F BRD2 ABCF2-H2BK1 H4C4 ARL6IP6 NKRF SRI TNFRSF10A
EXOSC5 ATP6V0B SULT1A1 ALG10 RBM12 H4C14 ATP6V1B1 FBLN1 ENTREP2 H4C9 H4C16 H4C8 SURF2 H1-2 SLBP HMMR EPAS1 ALG10B H4C6 PIGC SPACA6 SLX4IP TRIOBP MTHFD2 FAM86B1
SULT1A2 H2AC18 CSTB TNFRSF10B EIF2S2 BEX4 SLC2A10 MRPL35 ENAH TRO AEN TUBB3 RAD51C ABCB10 SULT1A3 TCEAL3 SLC25A15 HES5 COL5A1 LPXN NASP ALG9 SLC16A9 BACE1 MST1
EEF2KMT SUPV3L1 EPSTI1 GJA1 VEGFB BEX3 HBA1 ZMYM5 FARP1 IRX3 H4C15 MRPS9 TUBA1C RAN CEBPZ ATG10 FKBP1A PCBP2 NAXE PPP1R3F MAGOH MRTO4 RNASE4 LPIN1 ARHGEF39
PPP2R2A NYNRIN MYADM F12 ESPNL COL12A1 H2AC20 EMC8 FAM120C NME3 PPRC1 ALDH7A1 GCNT1 PARM1 PAPLN CXXC4 IL11RA PIN4 RPP25L ATP9A PKIA PITHD1 NEDD4L CDC25B DARS2
GCHFR TPMT PHPT1 CKMT1B H4C3 VPS37B ZNF362 STEAP2 RNF114 B3GALT6 H4C2 COQ2 EIF4H SEC24C GNB1L TIPE1 TGFB1I1 ZCCHC12 MGST2 RCCD1 ZCCHC18 DPF2 PLTP ID3 TRAFD1
TNS3 ABCF2 FADS1 KIF5C KHDC1 EHHADH JAG1 ATRAID PPA2 CDK19 GSTM5 MAGED1 UBE2L5 CD24 TMSB15A LOXL4 EEF1AKMT1 HACD1 RGS12 CCT6B NOP2 TEAD2 TP53 ANLN DECR2
SLC2A6 MDK NUDT7 H2AC19 LAMP2 ACSF2 CPLX1 KLHL5 MFSD8 RLN2 AURKB RPRM TACC1 EXOSC3 POLA2 SIRT5 CITED2 CLTA H2AC4 SLC44A1 SYT7 PHLDA1 PRELID3A TESMIN H2BC13
VIPR1 MMP12 YRDC H4C5 SLC49A4 TSPO GSTM1 ARMCX6 ALPK1 HSPB1 AFTPH MSRB2 TCEAL8 BMP2 CPVL MSRA PHF11 RNPS1 MGMT PHIP RIMS4 KHDC1L ZNF598 NUCKS1 FEZ1
H2BC11 GSTM2 PTRH2 TRIP6 TMBIM4 SEC23B LBH ELAVL1 FXYD5 ATP11C MST1L ZMYND19 RPL37 SMIM14 TRMT5 TPM4 BAMBI SBK1 LLPH POLR1C TNFRSF10C BRK1 RND2 NAA38 ACTA2
BCL2L11 CCDC12 ID1 FZD2 CPS1 ARMCX1 OLFML2A DCAKD XPC RSL1D1 HEY1 RBCK1 UBA52 PKD2 SULT1A4 TXNDC12 NOP16 MTARC2 PDCD2 UCHL1 H4C1 DYNLL2 MAP2 FAM86B2 STOX2
COMT PITPNB CCDC15 SPPL2A TCEAL1 HBA2 UBE2L3 PDCD2L ZWINT HEBP1

Gene list: PMC4691241-mmc2.xlsx-Common 301-Genes Commonly Up Or Downregulated In Knockdown Of WAC RNF20 RNF40
Study: PMC4691241
